# ZSCAN2 (zinc finger and SCAN domain containing 2)

Organism: Homo sapiens
Source: ChEA3 tissue library, skin
Content: genes co-expressed with the factor in samples of this tissue

Co-expressed genes (300):
NANOG, ZNF483, B3GALT1, FAM124A, ATCAY, ZNF90, ZNF850, ZNF724, RIMKLA, PCYT1B, PCDH11X, JAKMIP2, WNK3, DRAXIN, PIPOX, ZBTB3, VASH2, PIF1, NR5A2, CHST6, IGSF1, ZNF813, FUT9, CECR2, SALL4,
ZNF714, TEX15, DPPA4, PIWIL2, RP5-1155K23.4, TET1, PRDM14, ZFP42, MAS1, LIN28A, CHEK2, GNG4, ZNF8, TRIM71, NR6A1, LIN28B, ZNF93, TUNAR, SGSM1, ZNF766, RP11-397K18.1, HTR1D, ZNF738, NMRK2, ZNF253,
ACOXL, ADAMTS20, ADCY2, JADE1, GABRB3, TMEM120B, ACVR2B, ZNF876P, CALN1, SNRPN, TCF23, ARID3B, USP44, RPL39L, ADD2, CEACAM8, NLRP12, ZNF730, L1TD1, CD200, TERF1, BNIP3P9, ZBTB8B, ZFR2, GRID2,
DNMT3B, SYNE4, PTCHD1, RP11-2I17.1, ZNF826P, GPR63, COL9A1, TESMIN, TSSC2, HAMP, AICDA, ZNF620, CNTNAP2, KNOP1, NDUFB8P1, CRIPTO, MYCBPAP, LA16C-349E11.1, MTARC1, ZNF101, ANKRD18CP, MAST1, AASS, MEFV, NANOGP8,
RND2, TRIML2, IL17RD, CRIPTO3, GRM7, AP006285.1, AP006285.2, BEND4, KCNN1, TLCD3B, AARD, PRM1, CFAP97D1, NUGGC, IGF2BP1, SPMIP5, CRIP3, DHODH, ZNF396, PNLIPRP1, CRYGEP, SPIB, ZNF320, CHAF1B, FRRS1L,
ZNF713, ATP1A4, CALB1, PLEKHG4B, PIM2, SELENOV, AP3B2, MRO, CFAP107, ANKLE1, SNTG2, MYOZ3, ABHD12B, SULT2A1, KCTD19, GALNT17, CDC20B, RIPPLY3, MYCLP1, PRSS45P, CTB-134H23.3, CABP4, CHRNB4, RP11-382D8.5, HELLS,
CDH7, APELA, UNC5D, VRTN, ZNF788P, TMEM145, ST8SIA5, RP11-427P5.2, RIMS4, SSTR2, MKRN9P, ZNF626, JPH3, MOBP, CPAMD8, LILRA5, ANGPT4, PRR3, VENTX, FANCD2, PCDH11Y, SEC14L5, ZKSCAN7, ASRGL1, SAG,
NLN, RAB17, ST6GAL2, PDCD6IPP2, SCG3, DNAJC5B, ZNF525, SLC2A14, RP11-216F5.1, KLKB1, TMEM130, RP11-586D19.1, GRPR, CAMKV, C5AR2, ADAMTS16, RND1, PDE6B, YPEL1, PRELID3BP2, DGKB, CYP3A43, RP13-362E11.3, FGFR4, KCNJ11,
ANKS4B, LARP7, RP11-307A17.2, LUZP2, ADGRG2, TMEM105, F2RL3, MTND2P14, CTCFL, ABHD1, FRG1HP, ZNF486, HCAR1, CRX, TMEM266, GRM4, DGKK, MTFMT, ZNF732, NAP1L6P, HSPE1P10, ITGA2B, UNC13A, STRC, LRRD1,
CTC-281F24.3, MDS2, RP11-168P6.2, SYT1, AC016712.1, JARID2, ZNF157, RP11-358L22.2, PHC1, ACBD7, MRPL57P6, RP11-277E18.2, SEPHS1, CTA-415G2.2, TAFA4, AGBL4, RP5-831C21.1, SLC13A5, C2orf81, CTD-2521M24.4, MRPS17P1, USHBP1, CRYGB, RPL18AP17, MYT1L,
AC016582.2, ZDHHC22, ZNF844, SYP, NKAIN1, CTD-2526L21.2, CHRNA5, PROKR1, MSANTD3-TMEFF1, PSPN, FBN3, KCP, IGSF21, MORN3, KIR3DX1, FCAR, TERB1, FAAP24, LA16C-431H6.6, CLNK, ANKRD62, VWCE, RASL11B, FZD5, RP11-286N22.8,
CTD-2561J22.2, CDH17, RP11-44F14.1, CALCR, AC105339.1, AC110926.4, ZNF154, STMND1, SEC14L4, SLC52A1, PDE4C, ZNF329, IZUMO2, OTOG, SLC25A45, CACNA1I, REXO1L4P, PLAAT3, USP9YP27, RP1-139G21.4, ZNF382, OR8I4P, PTGES3L, SV2C, LRRC2
